dystonia 24
Rattus norvegicus, Alliance of Genome Resources disease annotations

A focal dystonia that is characterized by focal dystonia affecting the neck, laryngeal muscles, and muscles of the upper limbs, and has material basis in autosomal dominant inheritance of heterozygous mutation in the anoctamin 3 (ANO3) gene on chromosome 11p14.

Identifier: DOID:0090052
Synonyms: ANO3-RELATED DISORDER; DYT24
Parent terms: is a autosomal dominant disease; is a focal dystonia
Evidence codes: IEA electronic annotation

Associated genes (1):
- Ano3 (anoctamin 3): implicated via orthology, IEA based on ANO3 (Hsa)
